Disease: primary autosomal recessive microcephaly 9
Species: Xenopus tropicalis
Database: Alliance of Genome Resources disease annotations
Description: A primary autosomal recessive microcephaly characterized by head circumference more than 3 standard deviations below the age- and sex-matched population mean and impaired intellectual development, with no other associated malformations and with no apparent etiology that has material basis in homozygous or compound heterozygous mutation in the CEP152 gene on chromosome 15q21.
Identifier: DOID:0070292
Synonyms: MCPH9
Parent terms: is a autosomal recessive primary microcephaly
Evidence codes: IEA electronic annotation

Associated genes (1):
- cep152 (centrosomal protein 152kDa): implicated via orthology, IEA based on CEP152 (Hsa)
